GO term: miRNA-mediated post-transcriptional gene silencing
Species: Mus musculus
Database: Gene Ontology annotations
Description: A post-transcriptional gene silencing pathway in which regulatory microRNAs (miRNAs) elicit silencing of specific target genes. miRNAs are endogenous 21-24 nucleotide small RNAs processed from stem-loop RNA precursors (pre-miRNAs). Once incorporated into a RNA-induced silencing complex (RISC), miRNAs can downregulate protein production by either of two posttranscriptional mechanisms: endonucleolytic cleavage of the RNA (often mRNA) or mRNA translational repression, usually accompanied by poly-A tail shortening and subsequent degradation of the mRNA. miRNAs are present in all the animals and in plants, whereas siRNAs are present in lower animals and in plants.
Identifier: GO:0035195
Synonyms: gene silencing by microRNA; gene silencing by miRNA; microRNA-mediated gene silencing
Parent terms: is a regulatory ncRNA-mediated post-transcriptional gene silencing
Child terms with annotated genes: miRNA-mediated gene silencing by inhibition of translation (27); miRNA-mediated gene silencing by mRNA destabilization (12); pre-miRNA export from nucleus (1)
Aspect: biological process
Evidence codes: IBA biological aspect of ancestor; IDA direct assay; IEA electronic annotation; IEP expression pattern; IGI genetic interaction; IMP mutant phenotype; ISO sequence orthology; ISS sequence or structural similarity; NAS non-traceable author statement

Genes annotated directly (82):
- Ajuba (ajuba LIM protein): acts upstream of or within, ISO
- Cnot1 (CCR4-NOT transcription complex, subunit 1): involved in, IEA; ISO
- Dhx9 (DExH-box helicase 9): involved in, ISS; ISO
- Eif6 (eukaryotic translation initiation factor 6): involved in, ISS; IEA; ISO
- Fmr1 (fragile X messenger ribonucleoprotein 1): acts upstream of or within positive effect, IDA PMID:20159450
- Limd1 (LIM domains containing 1): acts upstream of or within, ISO
- Mir100 (microRNA 100): acts upstream of or within, IDA PMID:20439489 | involved in, IEA
- Mir101a (microRNA 101a): acts upstream of or within, ISO PMID:23390134 | involved in, IEA
- Mir101b (microRNA 101b): acts upstream of or within, ISO PMID:23390134 | involved in, IEA
- Mir107 (microRNA 107): acts upstream of or within, IDA (has input Clock) PMID:21415270 | involved in, IEA
- Mir10a (microRNA 10a): acts upstream of or within, IDA (occurs in trunk mesenchyme) PMID:15361871 | involved in, IEA
- Mir124a-1 (microRNA 124a-1): acts upstream of or within, IDA PMID:17403776; IMP PMID:17403776; IDA PMID:19898466; IDA PMID:21857657 | involved in, IEA
- Mir124a-2 (microRNA 124a-2): acts upstream of or within, IDA PMID:17403776; IMP PMID:17403776; IDA PMID:19898466; IDA PMID:21857657 | involved in, IEA
- Mir124a-3 (microRNA 124a-3): acts upstream of or within, IDA PMID:17403776; IMP PMID:17403776; IDA PMID:19898466; IDA PMID:21857657 | involved in, IEA
- Mir125a (microRNA 125a): acts upstream of or within, IDA (has input Trim71) PMID:19898466 | involved in, IEA
- Mir125b-1 (microRNA 125b-1): involved in, IMP (has input Myhas) PMID:28281528; IEA
- Mir125b-2 (microRNA 125b-2): involved in, IMP (has input Myhas) PMID:28281528; IEA
- Mir129-1 (microRNA 129-1): acts upstream of or within, ISO PMID:23390134 | involved in, IEA
- Mir129-2 (microRNA 129-2): acts upstream of or within, ISO PMID:23390134 | involved in, IEA
- Mir133a-1 (microRNA 133a-1): acts upstream of or within, IMP (occurs in cardiac muscle cell) PMID:19015276 | involved in, IEA
- Mir133a-2 (microRNA 133a-2): acts upstream of or within, IMP (occurs in cardiac muscle cell) PMID:19015276 | involved in, IEA
- Mir137 (microRNA 137): acts upstream of or within, IDA PMID:20439489 | involved in, IEA
- Mir146 (microRNA 146): acts upstream of or within, IMP (has input Traf6) PMID:26458771 | involved in, IEA
- Mir155 (microRNA 155): acts upstream of or within, IDA (has input Socs1) PMID:20548288; IDA (has input Cebpb) PMID:20548288 | involved in, IEA
- Mir17 (microRNA 17): acts upstream of or within, IMP PMID:21338882 | involved in, IEA
- Mir182 (microRNA 182): acts upstream of or within, IGI with Mir183, Mir96 PMID:28819115 | involved in, IEA
- Mir183 (microRNA 183): acts upstream of or within, IGI with Mir182, Mir96 PMID:28819115 | involved in, IEA
- Mir196a-1 (microRNA 196a-1): acts upstream of or within, IDA (occurs in trunk mesenchyme) PMID:15361871 | involved in, IEA
- Mir196a-2 (microRNA 196a-2): acts upstream of or within, IDA (occurs in trunk mesenchyme) PMID:15361871 | involved in, IEA
- Mir1a-1 (microRNA 1a-1): acts upstream of or within, IDA (occurs in heart) PMID:15361871 | involved in, IEA
- Mir1a-2 (microRNA 1a-2): acts upstream of or within, IDA (occurs in heart) PMID:15361871; IMP (has input Irx5) PMID:17397913 | involved in, IEA
- Mir200a (microRNA 200a): acts upstream of or within, ISO PMID:18184563 | involved in, IEA
- Mir200b (microRNA 200b): acts upstream of or within, IDA (has input Prkar2b) PMID:21415270; ISO PMID:18184563 | involved in, IEA
- Mir203 (microRNA 203): acts upstream of or within, IDA (occurs in mesenchymal stem cell; occurs in stomach; has input Barx1) PMID:21307095 | involved in, IEA
- Mir205 (microRNA 205): acts upstream of or within, IMP (occurs in somatic stem cell; occurs in hair follicle; has input Frk; has input Inppl1; has input Phlda3) PMID:23974039 | involved in, IEA
- Mir214 (microRNA 214): acts upstream of or within, IDA (has input Nras) PMID:20534588 | involved in, IEA
- Mir21a (microRNA 21a): acts upstream of or within, IEP PMID:19147652 | involved in, IDA (has input Hdac8) PMID:29925839
- Mir21b (microRNA 21b): involved in, IDA (has input Hdac8) PMID:29925839
- Mir21c (microRNA 21c): involved in, IDA (has input Hdac8) PMID:29925839
- Mir221 (microRNA 221): acts upstream of or within, ISO PMID:23390134
- Mir223 (microRNA 223): acts upstream of or within, IMP (has input Mef2c) PMID:18278031
- Mir23a (microRNA 23a): acts upstream of or within, IDA (has input Pten) PMID:24101522 | involved in, IEA
- Mir26a-1 (microRNA 26a-1): acts upstream of or within, IDA (has input Cdk6) PMID:22210897; IDA (has input Ccne1) PMID:22210897 | involved in, IEA
- Mir26a-2 (microRNA 26a-2): acts upstream of or within, IDA (has input Cdk6) PMID:22210897; IDA (has input Ccne1) PMID:22210897 | involved in, IEA
- Mir26b (microRNA 26b): acts upstream of or within, IDA (has input Cdk6) PMID:22210897; IDA (has input Ccne1) PMID:22210897 | involved in, IEA
- Mir301 (microRNA 301): acts upstream of or within, IDA (has input Pias3) PMID:22517757
- Mir30a (microRNA 30a): acts upstream of or within, IMP (has input Tnrc6a) PMID:19185580; IMP (has input Ak1) PMID:19185580 | involved in, IEA
- Mir324 (microRNA 324): acts upstream of or within, IDA (occurs in monocyte; has input Cuedc2) PMID:24882011 | involved in, IEA
- Mir34a (microRNA 34a): acts upstream of or within, IDA PMID:20439489 | involved in, IEA
- Mir351 (microRNA 351): involved in, IDA (has input Lactb) PMID:30216112; IMP (has input Lactb) PMID:30216112; IEA
- Mir3960 (microRNA 3960): acts upstream of or within, IMP (occurs in stromal cell; has input Hoxa2) PMID:21324897
- Mir423 (microRNA 423): involved in, IDA PMID:28411267; IEA
- Mir450b (microRNA 450b): acts upstream of or within, ISO PMID:22367714 | involved in, IEA
- Mir451a (microRNA 451a): involved in, IMP (has input Cab39; has input Cox10) PMID:30971389; IEA
- Mir451b (microRNA 451b): involved in, IMP (has input Cab39; has input Cox10) PMID:30971389; IEA
- Mir489 (microRNA 489): acts upstream of or within, IDA PMID:22358842 | involved in, IEA
- Mir494 (microRNA 494): acts upstream of or within, IMP PMID:20837890 | involved in, IEA
- Mir495 (microRNA 495): acts upstream of or within, IDA (has input Klhl5) PMID:21415270 | involved in, IEA
- Mir504 (microRNA 504): involved in, IDA (has input Grb10; has input Egr2) PMID:26941017; IMP (has input Grb10; has input Egr2) PMID:26941017; IEA
- Mir505 (microRNA 505): acts upstream of or within, IMP (has input Tmem229b) PMID:31544253 | involved in, IEA
- Mir511 (microRNA 511): acts upstream of or within, IMP PMID:22832163 | involved in, IEA
- Mir668 (microRNA 668): acts upstream of or within, IDA PMID:30325740 | involved in, IEA
- Mir7-1 (microRNA 7-1): acts upstream of or within, IDA (occurs in mesenchymal stem cell; occurs in stomach; has input Barx1) PMID:21307095 | involved in, IEA
- Mir7-2 (microRNA 7-2): acts upstream of or within, IDA (occurs in mesenchymal stem cell; occurs in stomach; has input Barx1) PMID:21307095 | involved in, IEA
- Mir7578 (microRNA 7578): acts upstream of or within, IDA (has input Egr1) PMID:23184950; IMP PMID:23184950 | involved in, IEA
- Mir873a (microRNA 873a): acts upstream of or within, IMP PMID:28837808 | involved in, IEA
- Mir874 (microRNA 874): acts upstream of or within, IDA PMID:24462679 | involved in, IEA
- Mir875 (microRNA 875): involved in, IDA (occurs in dental pulp; has input Stat1; has input Pten) PMID:32188878; IEA
- Mir96 (microRNA 96): acts upstream of or within, IGI with Mir182, Mir183 PMID:28819115 | involved in, IEA
- Mirlet7a-1 (microRNA let7a-1): acts upstream of or within, IDA (has input Trim71) PMID:19898466; IGI with Mirlet7a-2 PMID:23152446 | involved in, IEA
- Mirlet7a-2 (microRNA let7a-2): acts upstream of or within, IGI with Mirlet7a-1 PMID:23152446 | involved in, IEA
- Mirlet7b (microRNA let7b): acts upstream of or within, IDA PMID:23152446 | involved in, IEA
- Mirlet7c-1 (microRNA let7c-1): acts upstream of or within, IDA (occurs in forelimb bud) PMID:15361871 | involved in, IEA
- Mirlet7c-2 (microRNA let7c-2): acts upstream of or within, IDA (occurs in forelimb bud) PMID:15361871 | involved in, IEA
- Mirlet7e (microRNA let7e): acts upstream of or within, IDA (occurs in forelimb bud) PMID:15361871; IDA (occurs in forelimb bud ectoderm) PMID:15361871; IDA (occurs in forelimb bud mesenchyme) PMID:15361871; IDA (has input Trim71) PMID:19898466 | involved in, IEA
- Mov10 (Mov10 RISC complex RNA helicase): involved in, ISS; ISO
- Ncbp1 (nuclear cap binding protein subunit 1): involved in, NAS PMID:19632182
- Ncbp2 (nuclear cap binding protein subunit 2): involved in, NAS PMID:19632182
- Tnrc6a (trinucleotide repeat containing 6a): involved in, IBA; IEA; ISO
- Tnrc6b (trinucleotide repeat containing 6b): involved in, IBA
- Tnrc6c (trinucleotide repeat containing 6c): involved in, IBA; ISO
- Wtip (WT1 interacting protein): acts upstream of or within, ISO

Genes annotated directly: involved in, IEA (268):
2010103J01Rik 4933404K08Rik 6720427I07Rik 8030442B05Rik Gm12505 Gm13648 Gm14827 Gm20732 Gm26940 Gm27028 Gm28119 Gm29371 Gm35368 Lincmd1 Lncppara Mir103-1 Mir103-2 Mir105 Mir106a Mir106b Mir10b Mir122 Mir1224 Mir1249 Mir1251
Mir127 Mir1306 Mir130a Mir132 Mir133b Mir134 Mir135a-1 Mir135a-2 Mir135b Mir136 Mir138-1 Mir138-2 Mir140 Mir141 Mir142 Mir142b Mir143 Mir144 Mir145a Mir146b Mir147 Mir148a Mir148b Mir149 Mir150
Mir151 Mir152 Mir154 Mir15a Mir16-1 Mir16-2 Mir17hg Mir18 Mir181a-1 Mir181a-1hg Mir181a-2 Mir181b-1 Mir181b-2 Mir181c Mir184 Mir185 Mir186 Mir187 Mir188 Mir18b Mir190a Mir190b Mir191 Mir1912 Mir192
Mir193a Mir193b Mir194-1 Mir194-2 Mir195a Mir196b Mir199a-1 Mir199a-2 Mir199b Mir19a Mir19b-1 Mir19b-2 Mir1b Mir200c Mir206 Mir207 Mir208a Mir208b Mir20a Mir20b Mir210 Mir212 Mir215 Mir216a Mir216b
Mir217 Mir218-1 Mir218-2 Mir219a-1 Mir219a-2 Mir224 Mir23b Mir24-1 Mir24-2 Mir25 Mir28a Mir290a Mir291a Mir291b Mir292 Mir294 Mir295 Mir296 Mir298 Mir299a Mir29a Mir29b-1 Mir29b-2 Mir29c Mir300
Mir302a Mir302b Mir302c Mir302d Mir30b Mir30c-1 Mir30c-2 Mir30d Mir30e Mir31 Mir3107 Mir32 Mir320 Mir322 Mir323 Mir326 Mir327 Mir328 Mir33 Mir330 Mir331 Mir335 Mir337 Mir338 Mir339
Mir340 Mir342 Mir344 Mir344-2 Mir344b Mir344c Mir344d-1 Mir344d-2 Mir344d-3 Mir344e Mir344f Mir344g Mir344i Mir345 Mir346 Mir34b Mir34c Mir350 Mir361 Mir363 Mir367 Mir369 Mir370 Mir374b Mir374c
Mir375 Mir377 Mir378a Mir381 Mir382 Mir383 Mir384 Mir409 Mir410 Mir412 Mir425 Mir429 Mir431 Mir433 Mir434 Mir448 Mir449a Mir449b Mir449c Mir450-1 Mir450-2 Mir452 Mir455 Mir463 Mir471
Mir484 Mir486 Mir487b Mir488 Mir490 Mir491 Mir496a Mir497 Mir497b Mir499 Mir500 Mir501 Mir503 Mir539 Mir540 Mir541 Mir542 Mir544 Mir551b Mir574 Mir582 Mir592 Mir599 Mir615 Mir652
Mir653 Mir654 Mir665 Mir671 Mir672 Mir673 Mir674 Mir675 Mir676 Mir684-1 Mir684-2 Mir692-1 Mir708 Mir711 Mir744 Mir760 Mir761 Mir764 Mir767 Mir770 Mir7b Mir802 Mir872 Mir876 Mir877
Mir879 Mir883a Mir883b Mir9-1 Mir9-2 Mir9-3 Mir92-1 Mir92-2 Mir93 Mir98 Mir99a Mir99b Mir9b-1 Mirlet7d Mirlet7f-1 Mirlet7f-2 Mirlet7g Mirlet7i

Complexes and other annotated entities (1):
- Nuclear cap-binding complex: involved in, NAS PMID:19632182

Further genes annotated to more specific terms (19):
Cnot8, Eif4enif1, Cnot6, Cnot7, Ago1, Zfp36, Ddx6, Cul4a, Mir1247, Rbx1, Dcaf12, Ago3, Eif4g1, Eif4e2, Ago4, Rbm4, Trim71, Ago2, Xpo5
